SKG-IIIA
Homo sapiens, Harmonizome dataset COSMIC Cell Line Gene Mutation Profiles

A immortal human uterine cervix-derived cell line cell that has the characteristics: Cervical carcinoma cell line derived from human. TA-4, CA-4, TPA, placental ALP are positive. Regan isoenzyme producing. p53 normal, p51 mutation (+), HLA-A 2402/.TKG0462(Deposited from Tohoku Univ.). (Cell Line Ontology, CLO_0050923)

Set type: cell line
Association: gene-cell line associations by mutation of gene in cell line
Measurement: gene mutation by data aggregation

Genes (609):
SERPINH1, CFAP251, EPS8, ZNF516, BROX, CELSR2, FRMD1, H3C2, CACNA1C, TGFB3, IL17RA, IGF2BP2, PRAG1, LYPLAL1, NOL7, ZNF641, BRI3, MEGF8, HOXA1, APOA5, USE1, ACAD8, SDHA, KRTAP13-2, OR2A12,
DACH1, COL4A5, FAM181A, PRPF6, TLR3, PNLIP, RREB1, MYO15A, FBXO30, MUC16, GALE, SUPT16H, DLG2, ZSCAN1, EXD3, F13A1, SLITRK3, ANKRD30A, LATS2, DRP2, CNTNAP3B, ARHGEF17, ICAM3, SDR39U1, BLM,
DOCK11, ASB4, PCK1, TCP10L2, BMP15, MARCKSL1, GOLGA4, PPFIA1, WDR17, CD48, CSNK1A1, SCN8A, PCDHA7, DDAH2, SKIC3, ABL1, EP300, HMOX2, CDKL3, NOP58, CINP, THOC5, CPN2, POLQ, ARAP3,
SYT17, ATG9B, SLC9C1, PGGT1B, AKR1C8, PDZD11, TRAPPC8, CPB1, S100A4, RNF19B, TGM1, PROM2, TNRC6C, FAN1, OR8D1, FANCB, PASD1, SHANK3, LAMP3, ZNF891, TMEM255B, PKD2L1, KIF20B, PRR5-ARHGAP8, MYLK2,
MRPS18C, OSBPL8, CHRNA4, MAP3K9, FBRS, CROCC, MROH2A, ZNF605, HPCAL1, RAB21, LATS1, JCAD, MUC17, APMAP, TRIML2, LRRC55, PLEKHA2, KRTAP1-4, EFHC2, TLL2, TNS4, AKAP4, UBR4, PABPC4, ZFHX3,
RIPOR1, TAB1, BCORL1, KCNV1, RUVBL1, SCNN1D, EFCAB11, PIGP, PCDHB1, ZNF880, DNAH2, ZNF773, CLEC12B, PES1, RIN3, TRIM48, MAPK14, KIFC1, SLX4, WNK2, NRXN3, TMEM132C, ENTREP3, MUC4, LTBP2,
ZNF438, PLA2G6, RTEL1, IFT57, SHROOM2, CATSPER1, SPIB, EPM2AIP1, PLXNB1, MYEOV, SYCP2, PLBD2, SLC67A2, GGTLC1, POLR1A, TTLL9, FUT1, ATP2B4, BUB3, TRPM3, CYB561D1, MAN2B2, PRLR, NUP133, GCK,
TTF1, MCHR2, GRIN3A, MAP2, KIAA1614, ARMC6, FSIP2, NFATC1, SWT1, C1QTNF2, MSH2, NFE2L2, NFATC4, TNPO1, TAS2R10, DUOXA2, INTS2, ST18, SLC27A6, CDC25B, LRRIQ1, CPAMD8, IQCJ-SCHIP1, ICAM2, CNTROB,
PDE4DIP, SMG7, PTPRN2, DUS2, BMPR2, PNN, CYP46A1, EXOC6B, SCYL2, ACP3, TACC1, FHL5, HIVEP3, ELAC2, ZNF700, CREBBP, PALB2, OFD1, HAUS7, NPR3, TDRD12, INO80B, RBM15B, TTN, RTL5,
CSPG5, KLC3, GRIK3, OR2A4, RAD17, CUL5, HLA-C, IL24, NRROS, CLCN5, DGKD, ZNF780A, ACOT4, RFX7, KLK1, RDH13, TRPV3, TNN, SOX10, FBXO41, FANCI, STIM1, RPS10, LAS1L, NTF3,
GNAL, NUAK1, TCF7L2, USP26, FIBCD1, SLITRK2, NPRL2, ZNF225, DHX30, HIPK3, ZNF25, SPATA31B1P, LIPH, ACCSL, IPO9, VSTM1, SSR2, FHIP1B, SRRT, OR2T1, ZNF219, COLGALT2, HHLA1, G6PD, TRIM7,
RAI2, YME1L1, MMP25, IL17RC, MITF, ITGA8, BIRC6, TDRD6, CHST4, MAP2K3, PKN1, FAM50A, CAPN6, FBXW10B, PEA15, BRINP2, IMPA2, PEG3, NHSL3, KANK2, PTPN13, BRWD1, CHD7, KLHL22, ARAP2,
DLX5, TSHZ1, NIT1, NOBOX, ARHGEF5, PNP, ZXDB, VWA5A, KRABD3, PAX2, CLCA2, ERLEC1, OR10V1, NIBAN2, TMLHE, NBPF14, SLC22A24, SHOX2, CHRNB1, CD101, CA1, RAB6C, VDAC2, APBB1IP, PLA2G4E,
FCRL2, HTT, CDCP1, GET1, LRP2, PAH, EP400, DDX19A, ZNF268, GALNT6, KDM2B, ZNF462, BCCIP, PNISR, CMYA5, ATRX, MAP3K15, MYO9B, SNW1, ABCC8, BOC, ZMYND8, GPLD1, DMRTC2, SPAG9,
MTMR3, RAB40A, GALNT10, DST, NUP88, AIMP2, KLHL30, TBCCD1, MYB, MTUS1, SEZ6, PFAS, ATP8B3, AGA, ALMS1, FCHSD1, UNC119B, IFNL2, BCLAF1, NPBWR2, SFMBT2, ZFHX4, TRMT1L, SMARCA5, KY,
OAS1, SEC63, MAF, FUBP1, RAI1, PLEKHM2, IGSF3, MAOB, SDK1, SETD1A, PTPRD, SCG3, RBMXL2, TMEM168, ATAD2, PLEKHG3, AACS, CCSER1, KRT2, ZNF23, FAT1, OPLAH, ZDHHC19, ZNF525, SIGLEC5,
TRIM64C, FSCB, TRPM2, CCNA2, CCDC88A, ACTL7A, KDM6A, ZNF687, LRRC53, ZC2HC1C, HIVEP2, COL10A1, LILRA6, PRMT2, SERPINC1, CARF, ANK3, COPG2, KNTC1, HIRA, CRIM1, TMEM61, PSTK, PRLH, PALD1,
TDRD1, RSBN1L, TENT4B, JPH3, ATP7A, HNF4G, KCNB2, CNOT1, SGSM3, KDM6B, DNAH8, MICU3, SCAF1, PXDN, PLEKHN1, FLOT2, HELZ2, SKP1, GGT2P, CAPNS1, UEVLD, GEMIN4, PRAMEF1, MAGEE1, RPS8,
DYNC2H1, PIK3R5, ZNF410, PTBP1, PRRC2A, HFM1, MINDY3, TMEM94, GRIA3, DLGAP5, CENPF, IL23R, SLC27A1, CIITA, MTNR1A, SH3KBP1, MS4A4E, MRPS7, COX15, TNFRSF10B, GPRIN1, TMEM161B, SETX, ARHGAP8, MCM3AP,
MRPL15, GRM3, HS1BP3, ATP2A1, TRIM36, PRR23C, SPTAN1, NBPF4, DOCK10, SLC3A1, EML6, ATP12A, PRPF40B, COASY, ZNF628, BRF1, PLA2G3, BANP, HAUS1, LY9, FLG2, POLA1, EXOC5, SCN11A, ZHX2,
RNF151, PPA2, CHD6, ANKRD30BL, SERPINB8, MYOG, PIK3C2B, PREPL, SLC12A4, ITPR2, SCG2, PLIN1, NBEAL1, PTCH1, EPHA5, H2AC11, LIPE, SLC18A1, IQSEC2, CCDC74A, TAS2R7, CGB2, TUT1, OC90, GSTK1,
USP24, SLC25A15, EPB41L5, PCDH10, NPHP4, PTK2, ALDH6A1, RAD51D, ENO4, SUPT5H, PRDM13, SLC4A4, FGD3, HRH3, KLHL4, SIGLEC16, EML2, TRMT2B, IDH1, TMPRSS6, SLC4A5, FUT2, AHR, ATP6V1H, LHFPL5,
F8, DNPEP, AURKB, PDIA2, PRKDC, HDX, IQCJ, CHL1, MRPL36, CDH10, ZIM2, PYGM, MAN2B1, BLTP3B, SSRP1, LAMA3, SLC22A4, RRP7A, CNTNAP3, IQCH, A2ML1, GRID1, CDK20, APP, CLIC5,
PTK6, NBN, PPFIA4, SMG1, GLIS1, CHMP2A, PLEKHO2, HOXB3, CRYGS, DNAJB1, GMIP, ADAMTSL1, PTCHD1, PROC, INVS, CFAP44, CTU2, TMPRSS4, CSMD3, TP53, MEF2A, PYHIN1, CHMP1B, POMT1, IL15RA,
TBCD, GATA4, EIF3G, GPR155, NCOR2, FOXP3, LRIG2, HRC, HDGFL1
